# ZNF230 (zinc finger protein 230)

Organism: Homo sapiens
Source: ChEA3 tissue library, skin
Content: genes co-expressed with the factor in samples of this tissue

Co-expressed genes (300):
CYP3A43 WBP2NL MKRN9P ANKRD62 ATP1A4 PGA3 NYAP2 BCL2L15 LILRA2 AP006285.1 AP006285.2 TMPRSS11BNL SLC22A11 F2RL3 PSPN ZNF835 LGSN YWHAQP5 TBC1D27P RP11-809N15.3 AICDA MDS2 RPS6P20 PDCD6IPP2 OTUD6A
FRRS1L SCN3B CFAP97D1 ABHD1 SLC26A8 CCDC62 TCF23 AC110926.4 STMND1 GP2 PLA2G2C NUGGC PTGES3L RP11-229P13.2 MYT1L PRSS40A NLRP12 LRRC36 IZUMO1 VENTXP4 IYD DMBT1L1 RP11-124D2.7 CEACAM22P CTD-2521M24.4
POLN MEFV TMEM266 SIGLEC11 KCTD19 CFAP74 STRC CYP1A2 CSTL1 NCMAP RP11-270M14.1 SPIB AC016712.1 OR51E2 SVOP BSND RSPH10B2 FFAR4 SLC12A3 HAMP KCNG4 RP11-566K19.12 NOS2P3 APOC1P1 CCDC198
ACTG1P9 CDH7 CCNB3P1 RHBG MYL10 RP11-586D19.1 SRARP IZUMO2 DNAJC5B MTND4P30 AC005176.2 AC009967.3 SLC28A2 BEND2 FRMPD3 RP11-1016B18.1 MTCO1P25 ASB18 CMB9-22P13.1 CSNK1A1 CTRC NAP1L6P HMGB1P39 CDC20B ADRA1A
AC063976.7 HYAL4 RP11-15G8.1 VSIG1 MRPS17P1 DAND5 IL12RB1 GAPDHP72 TPTE2P2 CLNK ABCC6 SLA2 KCNK3 TAF1L TLR10 RP11-480I12.9 GPR82 SLIRP-OT1 ZIM3 MSANTD1 SLC36A3 ZNF713 GPR37L1 ATP6V0D2 SCRG1
RP11-339B9.1 RP11-58E21.1 CDH17 TMEM213 AGXT RP11-169K16.8 ZNF843 AC156455.2 TMEM105 RP11-333E13.4 C2orf81 NPFFR1 NPM1P5 FLJ42102 KBTBD12 SLC13A5 PBOV1 FBXO40 ONECUT3 CATSPERG TERB1 AARD LY9 AK9 PTEN
RP11-428G5.7 TVP23C PRAM1 RP11-267J23.1 SIGLEC8 CHURC1-FNTB NR1I3 NOTO DFFB RP11-804M7.1 HSD17B13 RP11-346I3.2 AGBL4 GSTT4 LRRD1 ADGRD2 PRR27 SCN11A AC111200.2 GFI1B MRLN ACOXL CTB-134H23.3 TMSB4XP4 CAGE1
CHRNB4 EEF1A1P14 AL365202.1 PNLIPRP1 SMIM31 PDE4C CATIP PIGP SCIMP CFL2 CYP17A1 SYT5 TMEM191C FCRL2 ZNF674 GOLGA6L22 OLA1P2 CFAP299 SLC30A2 KCNE1 SWSAP1 CALM2 SLC5A5 WFDC8 RP13-130D24.1
FCAR SLC36A2 FAM227A SCN1A RP11-153I24.5 LGI1 SPATA31A7 NLRP8 TLCD3B CRX PCBD2 HCAR1 BNIP3P37 KIF6 ZNF684 TTC16 IAPP RP11-466F5.6 PDZD7 ZNF385C MOBP PLEKHD1 AC019109.1 AQP6 MORN3
WNT9B PRXL2C SEPTIN7 NIBAN3 WDR93 ZNF382 PRND RP11-52B19.10 NMNAT1 CRYZL1 SEC14L4 RP1-217P22.2 RP11-111F16.2 ADGRG2 LRRC37A5P USHBP1 MYCBPAP C1orf167 RP11-77H9.1 CABP4 FLT3LG HMGB1P8 ZIK1P1 SLAMF6 AMD1P4
ZFR2 RP11-169L17.3 CTB-167G5.6 ZNF969P RP11-231P20.6 TMEM169 PPP5D1P MILR1 ARL11 CAPZA1 ARIH2OS GIPR ZNF527 DGKB C1orf174 ACSL6 LILRA5 GRM6 AL353898.1 ZNF620 DMC1 SLC25A34 AC105339.1 ADAM29 ENPP6
LILRB1 RP5-1000K24.2 UNGP1 Z97634.3 MARCKSL1P2 HSPE1P10 RP11-23E10.4 CDH18 POU5F1B SPATA21 CTC-281F24.3 GTPBP8 SULT2A1 RP11-307A17.2 AKR1D1 RP11-583F2.1 SKP1 TMEM145 GTF2IP7 C5AR2 PMCHL1 CIROZ SPMIP5 RP11-362F19.2 ZDHHC8BP
